Organism: Dictyostelium discoideum
Source: Gene Ontology annotations
Aspect: biological process
Evidence codes: IBA biological aspect of ancestor; IEA electronic annotation; IGI genetic interaction; IMP mutant phenotype

Genes annotated directly (8):
- CAX1 (DUF307 family protein): involved in, IBA
- DDB_G0278609 (hypothetical protein): involved in, IBA
- DDB_G0286639 (hypothetical protein): involved in, IBA
- p2xA (P2X receptor): involved in, IGI with p2xD, p2xE, p2xC, p2xB PMID:22736763; IMP PMID:22736763; IBA
- p2xB (hypothetical protein): acts upstream of or within, IGI with p2xD, p2xE, p2xC, p2xA PMID:22736763 | involved in, IBA
- p2xC (hypothetical protein): acts upstream of or within, IGI with p2xD, p2xE, p2xB, p2xA PMID:22736763 | involved in, IBA
- p2xD (hypothetical protein): acts upstream of or within, IGI with p2xE, p2xC, p2xB, p2xA PMID:22736763 | involved in, IBA
- p2xE (hypothetical protein): acts upstream of or within, IGI with p2xD, p2xC, p2xB, p2xA PMID:22736763 | involved in, IBA

Genes annotated directly: involved in, IEA (11):
- DDB_G0275951 (hypothetical protein)
- DDB_G0270160 (hypothetical protein)
- patA (P-type ATPase)
- DDB_G0281489 (hypothetical protein)
- DDB_G0272999 (polycystin-2-like protein)
- DDB_G0284605 (P-type ATPase)
- DDB_G0289473 (P-type ATPase)
- DDB_G0287617 (hypothetical protein)
- DDB_G0289105 (two-pore calcium channel protein 2)
- iplA (Ca2+ channel)
- DDB_G0285587 (hypothetical protein)

Further genes annotated to more specific terms (3):
- DDB_G0286429 (hypothetical protein)
- DDB_G0287825 (hypothetical protein)
- plc (phosphoinositide-specific phospholipase C)

GO term: calcium ion transmembrane transport
A process in which a calcium ion is transported from one side of a membrane to the other by means of some agent such as a transporter or pore.
Identifier: GO:0070588
Synonyms: calcium ion membrane transport; transmembrane calcium transport
Parent terms: is a calcium ion transport; is a monoatomic cation transmembrane transport
Child terms with annotated genes: mitochondrial calcium ion transmembrane transport (2); calcium ion transmembrane import into cytosol (2)
